Organism: Mus musculus
Source: miEAA, NPInter mature

microRNAs (12):
mmu-miR-105, mmu-miR-182-5p, mmu-miR-290a-3p, mmu-miR-292a-3p, mmu-miR-338-3p, mmu-miR-410-3p, mmu-miR-466i-3p, mmu-miR-467a-3p, mmu-miR-501-3p, mmu-miR-667-3p, mmu-miR-669f-3p, mmu-miR-684

microRNA set: Rtn4
